# OVOL1 (ovo like transcriptional repressor 1)

Organism: Homo sapiens
Source: DoRothEA, low-confidence levels D and E
Confidence scale: A (highest, curated) to E (lowest, predicted from motifs or co-expression)

Confidence E, positive mode of regulation (834):
GKAP1, EPCAM, SCNN1G, ITGA9, DCDC2, WDR62, TTC27, TMPRSS11D, CHST10, OXNAD1, AQP3, NIPAL1, KRT14, CCDC88A, PADI1, CERS3, TLCD1, GATB, ZNF568, RAB11FIP4, ZNF614, ST14, PRR15L, SPINT1, S100A14,
OR3A3, RAPGEFL1, B4GALNT3, FXYD3, RAB25, CLP1, MAGED1, ARHGAP6, DAG1, HDAC7, LCE5A, SOX21, COCH, TRIM29, IQANK1, ESRP2, FAM3D, RDH12, PRMT3, RHOV, FOXB1, OCLN, UPRT, PLS1, SPACA5,
GPX2, NELL2, ADGRF1, RTTN, CRLF2, ASB15, IRF6, SMURF2, TMEM63C, CIAO2A, TMEM45B, KDF1, STAP2, PRSS8, CTNNA2, CYP2C18, CTSV, OVOL2, ANXA8L1, KIF3A, MALL, WDR35, ZKSCAN1, ATP6AP1L, SERPINB3,
RPL7L1, LRRC72, OR10A7, TUFT1, RDH8, ZZZ3, DLX3, SPTBN2, HMGCL, TTC22, LIMA1, HEPH, CEACAM7, GK2, TRIM16, IFIT5, MT4, LAD1, TPTE, GCH1, EXPH5, REEP4, CYP4F22, PER2, TMEM125,
DNAAF19, KLK5, DNHD1, ZFP36, TMPRSS11E, DDHD2, PADI3, ANKRD22, AGR2, KLF5, PKP3, CYP27B1, ZNF76, ZNF764, SH2D3A, EPN2, P2RY8, OR52R1, SCMH1, HNRNPM, PKLR, C20orf202, EXOC3L2, PDE3B, OSBP2,
SPRR1A, DOLK, ANKRD36, HES2, LIPH, GPR15LG, SLAMF6, SPAG5, PKD1L1, PPP1R14C, EPN3, BEND2, MACROD2, JAZF1, CPNE6, EVC, CST6, CLIC3, SLC39A12, RNF223, WNK4, INCENP, C6orf132, GOLT1A, SYT8,
B3GALT5, HIC1, SOX6, CHP2, TRIM16L, CASP14, NGRN, ATP2A2, ACBD4, C19orf33, GON4L, GOLGA2, ACP3, LGALS7B, CD1A, PLA2G4F, LIPI, FANK1, ESR2, EPB41L3, CLDN7, BIK, ECPAS, TMPRSS2, ADH7,
ASCC1, NPHP4, SPRR2E, QTGAL, PTGES3L-AARSD1, BCL3, GJB6, KLK11, HNF4G, DEGS2, FA2H, DERL3, LEPROTL1, INAVA, DDI2, NUAK2, TG, CCDC112, TJP3, PAQR5, BCL2L14, BAIAP2L1, OR7C2, ZBTB7C, GPAT2,
PABPC5, EML2, PRSS3, C11orf58, GCNT3, PROM2, MRPS31, LONRF1, CAB39L, MAL2, RBBP8NL, CCDC77, MTHFR, SLC12A8, EPS8L1, SERPINB5, OR52B6, SH3KBP1, MEP1A, BLNK, DTNB, CAMK2A, ZMYND11, SH3RF2, CRACD,
GRHL1, UGT2A1, HSD11B2, PRSS16, FAM110A, RASGRF1, MC3R, NIPAL4, ESPL1, SAMD10, CRNN, MNX1, MUC15, SIGLEC8, SPDEF, USP47, C8orf82, RNF222, GPR85, ARAF, KIF2A, MPZL3, UGT1A7, KPLCE, C12orf56,
KRT6C, SPHK2, LAS1L, EFCAB5, MFSD6L, GYS2, MAP1LC3B2, CDH1, ZNF182, FUT6, SDK1, SACK1E, SACK1F, LEMD1, RASSF7, CNKSR1, NKPD1, EPHA1, PPP2R2C, EPHA2, ARHGAP15, SLC35H1, ATOH1, PPARG, TRIM36,
LCE1A, AKR1B15, KRT15, KRTDAP, MTRNR2L3, NCKAP5L, ZNF235, BNIPL, A2ML1, MRPL15, BCL2L10, POGLUT3, CCDC81, GLTP, PRLR, MARVELD2, FIRRM, HMGCS2, KRT5, RABEPK, FGFBP1, RBM4, SLC27A2, DEFA5, ACER2,
LIMS1, TACSTD2, KLC3, SPDYA, CALML5, WNT7B, EDARADD, TMSB4X, KIF6, HIBADH, AK3, MROH2A, HNF4A, USP43, CDCP1, LYST, PARG, RAD51AP1, CEP170, ISX, ABHD4, MISP3, ATP10D, GJB3, SENP6,
MAP3K9, USP46, ERBB2, TLN1, ABI3BP, SERTAD1, RNF128, POU2F3, LCE2B, CEP89, TRABD, PCNX1, IRX5, LRRC31, B3GNT3, POR, LRRC2, MAB21L4, PLA2G4D, CEBPA, ARHGAP19, ARHGAP40, SNAI2, FAM149B1, MREG,
OR8K1, RBM26, KRT78, SORBS1, STXBP2, SOSTDC1, CXADR, ARHGEF35, KRT17, LMX1A, PCSK9, SP6, VCL, ARGFX, CBLC, CTH, TTC39A, DEF6, CWC27, CYP2C9, PLAC9, ITPRID1, PTPRD, GNMT, HNRNPL,
FPR1, GPR143, FOXJ2, RGL4, ARL2, CKLF, KRTAP21-3, TRO, KLHL2, LYPLAL1, SAPCD2, SPRR3, ALKBH8, COXFA4L3, CRYBG2, AQP5, CLCN6, CPNE4, FOXN1, CORO2A, TMEM238L, ALOX12B, FERRY3, GRB7, CEP162,
DSG3, NPRL3, TANK, ZNF717, RNF40, ING4, MST1R, KRT19, POLK, CIB1, GGT6, ADAMTSL1, CARD8, BFSP1, KRTAP10-6, KASH5, TCEANC, SULT4A1, SEMA6D, SP7, ZMYND8, SPAG6, JPT1, CALML3, RUSC1,
NFE2L3, CD33, TEX101, EFNA3, LY6G6C, NXN, PAK6, GPRIN2, GJC1, SMIM22, ESYT2, DSTN, SAP25, SACK1H, PDLIM5, FERMT2, DLGAP5, DMKN, NFATC3, PLEKHG6, PTK6, RNASEH2B, CFAP410, PRRT3, GLT8D1,
PIP4K2B, TMPRSS13, CKMT1B, YTHDF1, PI3, SREBF1, LRRC1, IVL, CUL2, RHCG, LRFN5, TUBGCP5, CNFN, KCND2, RAP1GAP, POLR2B, TAF15, UBXN4, CASZ1, PLAC8, FHDC1, MARVELD3, CNOT2, BORCS8-MEF2B, ATP2A1,
TRAPPC9, GPBP1, SPINK7, BEND7, FBXW12, NUP188, TMC4, NME9, ELMO3, KRT6B, SIAH2, SACK1C, NCCRP1, AP1M2, VAV1, NMU, DSP, SPRR2D, DNAJC13, CRISP1, CNOT6L, ZNRD2, LIPM, CCDC187, NT5C1B-RDH14,
NT5C1B, SERPINB2, CCT5, ZNF2, LORICRIN, TTYH1, OR52N2, SPINT2, CRYBG1, RASAL1, SP8, NHERF1, SLC24A5, MAP7, ARID1A, ODAPH, CXCL17, XK, ARHGAP27, EPHX3, CYP2A7, CKLF-CMTM1, VGLL4, TPRN, COL5A2,
SYDE1, P2RY2, SPRR2A, CFHR5, OR6C70, OTOP2, CLCA2, ESRP1, PLXNB2, S100A7, MTPAP, NFAM1, FUT3, SLIT1, SACK1B, FAM110C, NCOA3, XIRP2, C1orf116, ZNF85, WFDC3, SCEL, MYCL, SOWAHB, PHLDA2,
LYPD6B, CCDC120, MYO5B, SLIRP, KRTCAP3, SACK1G, LCE1E, PPP1R13L, BRD2, CA12, SACK1A, LGALS9C, PCM1, PHLDB3, ESPN, MYRIP, TXNRD1, ATP1A3, LATS2, TRPV1, RAB33A, IL11RA, SULT2B1, SDC1, GET1,
PRRG2, SIRT3, LARGE2, OR1B1, F2RL1, KRT80, SERPINB4, SLC10A6, TGM3, ZNF296, CDS1, GRHL3, PLEKHN1, BSPRY, CLCA4, TNS4, FAM3B, SLC6A4, PAMR1, CDC42BPG, CELSR1, RAD52, LTB4R, SPINK5, IFFO1,
SLC39A2, N4BP3, KDM4D, LIMS3, NCOA6, FBXL16, PRSS22, RUNDC1, ANKRD18A, COQ10B, AMER1, GLG1, BDH1, PDE1A, FAM177B, PSMD2, TXNDC17, LLGL2, EHF, ARHGAP44, NOX5, HMGA1, BRWD1, SERINC2, RAB31,
IDE, PCDHA4, AASS, LHX8, ANO9, TRGC1, SBSN, CYSRT1, GALNT3, LRP4, PDZK1IP1, GYG1, S100A16, KPRP, THAP1, GRHL2, FAM25A, CS, ILDR1, NCOA5, WDR27, SMPDL3B, LYPD3, SHQ1, DOCK8,
MATN4, ATP2C2, ATP12A, TFG, ST18, SFN, IL1RN, DUSP14, MACC1, EPS8L2, NECTIN4, TTC19, ZNF48, KRT23, CSTA, SHF, WWC1, CLINT1, NISCH, RNF8, PLA2G3, GPR87, SPACA4, SH3BP2, FGFR3,
OTOP3, CCT7, CLDN23, ACTRT1, NLRP2, TGFA, CRCT1, JUP, CGN, UBR4, YWHAE, RAB26, KLK13, TMEM171, DSG1, ZNF750, ZNF577, TMPRSS4, CCNL2, CAMSAP3, GALE, SERPINB12, EXOC6, LRTM1, SSX2IP,
TFEC, MPLKIP, NOP16, FAT2, CYLD, TMEM184A, SAMD9L, MOGAT3, BICDL2, EFNA4, ELF3, HNRNPA1L2, SLC12A6, DAPL1, KRT6A, UBQLN2, CD164L2, KRT16, ZDHHC15, USP33, KLK1, PKP4, OR4D9, KTN1, CEACAM5,
DNTTIP1, HERC5, CRB3, STON1, FGL1, SYTL1, TRAF4, SPRR1B, CLDN4, PATE3, RPL14, CD24, TRIM55, GJB5, SOX15, CBX1, DEFB1, PRKCQ, SCN8A, FOXA1, POLRMT, ST13, KRT75, C1orf210, HNF1B,
LY6D, BRCA2, SLC22A10, MUC21, TMC5, CCDC80, UNC93A, PITX1, PRADC1, COL17A1, PKP1, ATP6V0A4, UBXN7, PLS3, TMEM40, TTN, DGKH, FOLR1, IL1A, CCNO, CHRM3, CYP2J2, SLC7A2, POF1B, NUP54,
VAV3, HOOK1, VAMP8, SLC5A1, ZBED2, SPOCK2, SDCBP2, PGLYRP4, THAP8, EVPL, KLK7, SLC25A10, IL36G, MAPK13, PSMA1, RBM47, BMAL1, GNGT1, ZNF165, KLK8, SAMSN1, SLURP1, AMN, CWH43, BARX2,
PTTG1, IGFL1, TIE1, NDUFAF2, LAMB3, GJB2, PPP2R1B, CABLES1, IL22RA1, ALDH3B2, ATM, INTS6L, AICDA, PFKFB4, DSC1, IGSF9, DNAAF8, PLEK2, PKD2, SERPINB13, GNL2, KLK12, NCALD, TP63, FBLIM1,
CLDN12, DENND1C, CUBN, FBXL2, RAET1L, LGALS7, RERE, TECR, MYH14
